Gene set: urinary bladder
Species: Homo sapiens
Database: Harmonizome dataset TISSUES Curated Tissue Protein Expression Evidence Scores
Description: A membranous sac in many vertebrates that serves for the temporary retention of urine and discharges by the urethra. (BRENDA Tissue and Enzyme Source Ontology, BTO_0001418)
Set type: tissue
Association: protein-tissue associations by integrating evidence from manual literature curation
Measurement: association by literature curation

Genes (238):
AASDHPPT, ACOT4, ACTR6, AGA, AKR1B1, AKR1C2, AKR1C3, ALG13, ALKBH6, ANO10, APOO, ARF4, ARHGAP21, ARL1, ATP1A4, ATP5F1C, B3GNT1, BCL2L15, BLCAP, C18orf54, CA2, CALM1, CALM2, CALM3, CCDC90B,
CCL2, CCNH, CD40, CDC73, CDK7, CELA3B, CENPL, CEP57L1, CETN2, CFH, CHMP5, CLDN1, CLEC2B, CLEC7A, CLIC3, CLN6, COPZ1, CRP, CRTC2, CTRC, CUZD1, DAPK3, DAPP1, DDX51, DEPDC1,
DEPDC4, DGUOK, DNAJA3, DPM1, DPY30, DRC8, DSC3, DUT, DYNC2LI1, EEF1E1, EIF4E2, ELF3, ELF5, ELK1, ELMO1, EMC2, EMSY, ERCC8, ETV6, FABP4, FAS, FBP1, FCHO2, FDFT1, FGL1,
FKBP9, FRK, FRYL, FTL, FXYD3, GCA, GGCT, GHITM, GJB3, GLRX, GLRX3, GMFB, GMNN, GNS, GPATCH1, GPR87, GPX2, GSTP1, GSTT1, HACD3, HADHB, HARS2, HECTD1, HECTD4, HOGA1,
HSD17B11, HSD17B7, HSH2D, HUS1, IDI1, IGFBP7, IL18, IMPA1, ING3, KRABD5, KRR1, KRT23, LDHB, LIPT1, LXN, LYPD3, MAP2K6, MARK3, MBD5, MBIP, MED7, MLF1, MOB4, MPHOSPH6, MPV17L,
MRPL48, NANOG, NDUFB5, NDUFS4, NFYB, NIPBL, NME7, NRF1, NSA2, NSL1, NUP42, NUP62, OLA1, OSTC, P2RX1, P3H4, PARVG, PDCD10, PDGFRL, PIN4, PLA2G1B, PLAAT4, PLEKHG3, PNPT1, POLD4,
POLR1F, POPDC2, PPM1B, PPP6C, PRDX1, PSCA, PSMA3, PSMA4, PSMA7, PSMB7, PSMC6, PTGES3, PTK6, PUS7, RALGAPA2, RBM41, RDH11, RFK, RGS2, RNF13, RNF135, RSL24D1, RSRC1, S100A11, SDCBP,
SDR42E1, SECTM1, SELENOT, SERPINA3, SESTD1, SH3YL1, SLC17A4, SLC35G1, SLC37A4, SLC39A1, SLC7A1, SNAPC5, SNRPA1, SNU13, SORBS2, SP100, SPG11, SPTLC3, SRD5A1, SSX4, SSX4B, STAU2, STK32A, SYNCRIP, SZT2,
TBC1D16, TBC1D31, TCIM, TGDS, TGFB1, TGS1, THYN1, TIMM17A, TIMM8A, TLE2, TMCC1, TMEM138, TMEM14A, TMEM14B, TMEM183A, TMEM87A, TNFAIP8, U2SURP, UBD, UBE2V2, UBE2W, UFC1, UPK1B, UPK2, UPK3A,
UQCR10, UQCRB, UTP11, VAMP3, VAMP4, VEGFC, VTA1, WAC, WSCD2, ZMYM5, ZNF410, ZNF566, ZNF7
